Organism: Saccharomyces cerevisiae S288C
Source: Gene Ontology annotations
Aspect: cellular component
Evidence codes: IDA direct assay; IPI physical interaction

Genes annotated directly (3):
- END3 (End3p): part of, IDA PMID:10594004; IPI PMID:10594004; IDA PMID:17151356; IPI with PAN1 PMID:17151356
- PAN1: part of, IDA PMID:10594004; IPI PMID:10594004; IDA PMID:17151356; IPI with END3 PMID:17151356
- SLA1 (cytoskeletal protein-binding protein SLA1): part of, IDA PMID:10594004; IPI PMID:10594004

GO term: actin cytoskeleton-regulatory complex
A protein complex probably required for the internalization of endosomes during actin-coupled endocytosis. Links the site of endocytosis to the cell membrane-associated actin cytoskeleton, coordinating ARP2/3 stimulation at the later stages of endocytosis. Present in the late endocytic coat.
Identifier: GO:1990964
Parent terms: is a protein-containing complex
